Organism: Caenorhabditis elegans
Source: Alliance of Genome Resources disease annotations
Evidence codes: IEA electronic annotation

Associated genes (1):
- zmp-5 (Peptidase metallopeptidase domain-containing protein): implicated via orthology, IEA based on MMP14 (Hsa)

Disease: Winchester syndrome
A syndrome that is characterized by a loss of bone tissue particularly in the hands and feet.
Identifier: DOID:0080696
Synonyms: MMP14-RELATED CONDITION; Winchester disease; Winchester-Grossman disease; Winchester-Grossman syndrome; WNCHRS
Parent terms: is a osteoporosis; is a syndrome; is a Osteolysis; is a Growth Disorders; is a Contracture; is a Multiple Abnormalities; is a Corneal Opacity
